Phenotype: Clinodactyly of the 4th finger
Species: Homo sapiens
Database: Human Phenotype Ontology gene annotations
Identifier: HP:0040025
Parent terms: is a Deviation of the 4th finger; is a Finger clinodactyly

Genes with this phenotype in their diseases (8):
- ABCC8 (ATP binding cassette subfamily C member 8): DEND syndrome (ORPHA:79134, occasional)
- PIK3CD (phosphatidylinositol-4,5-bisphosphate 3-kinase catalytic subunit delta): Combined immunodeficiency with facio-oculo-skeletal anomalies (ORPHA:221139, frequent)
- HOXA13 (homeobox A13): hand-foot-genital syndrome (OMIM:140000, 1/1)
- KNSTRN (kinetochore localized astrin (SPAG5) binding protein): Combined immunodeficiency with facio-oculo-skeletal anomalies (ORPHA:221139, frequent)
- KCNJ11 (potassium inwardly rectifying channel subfamily J member 11): DEND syndrome (ORPHA:79134, occasional)
- COL11A1 (collagen type XI alpha 1 chain): Marshall syndrome (OMIM:154780, 2/9)
- SNRPN (small nuclear ribonucleoprotein polypeptide N): Prader-Willi syndrome due to translocation (ORPHA:177907, occasional)
- NARS2 (asparaginyl-tRNA synthetase 2, mitochondrial): DEND syndrome (ORPHA:79134, occasional)
